forelimb digit 2 interphalangeal joint
Mus musculus, Alliance of Genome Resources curated wild-type expression

Identifier: EMAPA:25061
Parent terms: is a forelimb interphalangeal joint; part of forelimb digit 2
Aspect: anatomical structure

Genes expressed here (1):
- Stc1 (stanniocalcin 1): (TS26, RNA in situ) PMID:11691643; (TS26, immunohistochemistry) PMID:11691643
